(1->3)-beta-D-glucan biosynthetic process
Arabidopsis thaliana, Gene Ontology annotations

The chemical reactions and pathways resulting in the formation of (1->3)-beta-D-glucans, compounds composed of glucose residues linked by (1->3)-beta-D-glucosidic bonds.

Identifier: GO:0006075
Synonyms: 1,3-beta-D-glucan biosynthetic process; 1,3-beta-glucan anabolism; 1,3-beta-glucan biosynthesis; 1,3-beta-glucan formation; 1,3-beta-glucan synthesis; beta-1,3 glucan anabolism
Parent terms: is a (1->3)-beta-D-glucan metabolic process; is a beta-glucan biosynthetic process
Aspect: biological process
Evidence codes: IEA electronic annotation; IMP mutant phenotype

Genes annotated directly (1):
- CALS5 (callose synthase 5): acts upstream of or within, IMP PMID:15842618 | involved in, IEA

Genes annotated directly: involved in, IEA (11):
CALS1, CalS7, GSL03, GSL04, GSL05, GSL09, GSL1, GSL10, GSL11, GSL12, GSL8
